meiotic sister chromatid cohesion
Aspergillus nidulans FGSC A4, Gene Ontology annotations

The cell cycle process in which sister chromatids of a replicated chromosome are joined along the entire length of the chromosome during meiosis.

Identifier: GO:0051177
Parent terms: is a sister chromatid cohesion
Child terms with annotated genes: maintenance of meiotic sister chromatid cohesion (1); meiotic sister chromatid cohesion, centromeric (3)
Aspect: biological process
Evidence codes: IBA biological aspect of ancestor

Genes annotated directly (1):
- ANIA_09467 (protein phosphatase 2A regulatory subunit RTS1): involved in, IBA

Further genes annotated to more specific terms (2):
- ANIA_03946 (protein kinase sldA)
- ANIA_04085 (protein phosphatase 2A structural subunit TPD3)
